Phenotype: Hyperprolinemia
Species: Homo sapiens
Database: Human Phenotype Ontology gene annotations
Description: The concentration of proline in the blood circulation is above the upper limit of normal.
Identifier: HP:0008358
Synonyms: Elevated proline concentration; Elevated proline level; Elevated proline level in blood; Increased proline concentration; Increased proline level; Increased proline level in blood
Parent terms: is a Abnormal circulating proline concentration

Genes with this phenotype in their diseases (18):
- SLC6A20 (solute carrier family 6 member 20): Iminoglycinuria (ORPHA:42062)
- ATP5F1A (ATP synthase F1 subunit alpha): mitochondrial complex V (ATP synthase) deficiency, nuclear type 4A (OMIM:620358, 3/3)
- NDUFC2 (NADH:ubiquinone oxidoreductase subunit C2): mitochondrial complex I deficiency, nuclear type 36 (OMIM:619170, 1/3)
- CA5A (carbonic anhydrase 5A): hyperammonemic encephalopathy due to carbonic anhydrase VA deficiency (OMIM:615751, 4/4)
- COX5A (cytochrome c oxidase subunit 5A): mitochondrial complex IV deficiency, nuclear type 20 (OMIM:619064, 1/2)
- COX10 (cytochrome c oxidase assembly factor heme A:farnesyltransferase COX10): mitochondrial complex IV deficiency, nuclear type 3 (OMIM:619046, 1/2)
- ALDH4A1 (aldehyde dehydrogenase 4 family member A1): Hyperprolinemia type 2 (ORPHA:79101, very frequent); hyperprolinemia type 2 (OMIM:239510)
- SLC6A18 (solute carrier family 6 member 18): Iminoglycinuria (ORPHA:42062)
- LIPT1 (lipoyltransferase 1): lipoyl transferase 1 deficiency (OMIM:616299, 1/1)
- TARS2 (threonyl-tRNA synthetase 2, mitochondrial): combined oxidative phosphorylation defect type 21 (OMIM:615918, 1/1)
- PDP1 (pyruvate dehydrogenase phosphatase catalytic subunit 1): Pyruvate dehydrogenase phosphatase deficiency (ORPHA:79246, frequent)
- SLC36A2 (solute carrier family 36 member 2): Iminoglycinuria (ORPHA:42062)
- PRODH (proline dehydrogenase 1): schizophrenia 4 (OMIM:600850, 4/4); hyperprolinemia type 1 (OMIM:239500, 14/14); Hyperprolinemia type 1 (ORPHA:419, frequent)
- COX16 (cytochrome c oxidase assembly factor COX16): mitochondrial complex IV deficiency, nuclear type 22 (OMIM:619355, 2/2)
- TEFM (transcription elongation factor, mitochondrial): combined oxidative phosphorylation deficiency 58 (OMIM:620451, 1/1)
- SLC6A19 (solute carrier family 6 member 19): Iminoglycinuria (ORPHA:42062)
- NDUFB10 (NADH:ubiquinone oxidoreductase subunit B10): mitochondrial complex 1 deficiency, nuclear type 35 (OMIM:619003, 1/1)
- SLC7A7 (solute carrier family 7 member 7): Lysinuric protein intolerance (ORPHA:470, frequent)
